MLS002702836
Homo sapiens, DSigDB

Evidence: PubChem bioassay activity

Targets (5):
- NFE2L2 (NFE2 like bZIP transcription factor 2): Potency 0.0326 uM; Potency 0.0651 uM
- CRHR2 (corticotropin releasing hormone receptor 2)
- IL1B (interleukin 1 beta)
- CRHBP (corticotropin releasing hormone binding protein)
- CFTR (CF transmembrane conductance regulator)
